Transcription factor: AT1G72740 (part 1 of 2)
Species: Arabidopsis thaliana
Database: AGRIS AtRegNet

DAP-seq targets, PMID 27203113 (2922):
AAP4, AAT1, ABCA6, ABCB2, ABCB3, ABCB5, ABCB9, ABCC13, ABCF1, ABCG17, ABCG18, ABCG19, ABCG33, ABCG4, ABCG8, ABCG9, ABCI12, ABCI9, ABF4, ABI3, ACA8, ACT4, AE7, AGD9, AGL17,
AGL31, AGL33, AGL55, AGL56, AGL71, AGL77, AGL81, AGL83, AGL95, AGL97, AGO1, AGO4, AHBP-1B, AHL18, AHL19, AHL20, AHL22, AHP3, ALY4, ANX2, AOX1B, AOX1D, AP1, APC2, APK,
ARA7, ARAC1, ARAD1, ARF19, ARI9, ARL1, ARP, ARP2, ARP9, ArRABA1h, ARV1, ASE3, ASF1B, ASHR2, AT1G01320, AT1G01453, AT1G01880, AT1G01940, AT1G02080, AT1G02260, AT1G02370, AT1G02420, AT1G02600, AT1G02620, AT1G02870,
AT1G02990, AT1G03250, AT1G03280, AT1G03720, AT1G03746, AT1G04340, AT1G04390, AT1G04570, AT1G05150, AT1G05205, AT1G05440, AT1G05740, AT1G05894, AT1G05925, AT1G05930, AT1G06070, AT1G06210, AT1G06240, AT1G06340, AT1G06420, AT1G06450, AT1G06500, AT1G06640, AT1G06645, AT1G06710,
AT1G06720, AT1G06760, AT1G06923, AT1G07100, AT1G07135, AT1G07160, AT1G07210, AT1G08120, AT1G08270, AT1G08360, AT1G08410, AT1G08760, AT1G09260, AT1G09400, AT1G09590, AT1G09665, AT1G09690, AT1G09800, AT1G10020, AT1G10300, AT1G10385, AT1G10490, AT1G10747, AT1G11090, AT1G11100,
AT1G11150, AT1G11280, AT1G11470, AT1G11540, AT1G11800, AT1G11915, AT1G11920, AT1G11990, AT1G12100, AT1G12244, AT1G12450, AT1G12630, AT1G12830, AT1G13000, AT1G13160, AT1G13360, AT1G13390, AT1G13605, AT1G13630, AT1G13670, AT1G13830, AT1G13840, AT1G13880, AT1G14190, AT1G14200,
AT1G14570, AT1G14950, AT1G15560, AT1G15680, AT1G15940, AT1G16430, AT1G16760, AT1G16940, AT1G17130, AT1G17160, AT1G17410, AT1G17490, AT1G17615, AT1G17790, AT1G18540, AT1G18745, AT1G18850, AT1G19025, AT1G19810, AT1G20290, AT1G20520, AT1G20580, AT1G20657, AT1G20670, AT1G20740,
AT1G20795, AT1G20880, AT1G20950, AT1G21000, AT1G21160, AT1G21470, AT1G21530, AT1G21580, AT1G21738, AT1G21810, AT1G22010, AT1G22040, AT1G22060, AT1G22067, AT1G22520, AT1G22882, AT1G22950, AT1G22980, AT1G23100, AT1G23410, AT1G23700, AT1G23980, AT1G24230, AT1G24300, AT1G25260,
AT1G25275, AT1G25430, AT1G25682, AT1G26580, AT1G26740, AT1G26761, AT1G26790, AT1G26880, AT1G27060, AT1G27280, AT1G27430, AT1G27860, AT1G28500, AT1G28610, AT1G28920, AT1G29110, AT1G29480, AT1G29540, AT1G29660, AT1G29720, AT1G30240, AT1G30350, AT1G30440, AT1G30710, AT1G30880,
AT1G30920, AT1G30925, AT1G30940, AT1G31072, AT1G31090, AT1G31520, AT1G31570, AT1G31620, AT1G31690, AT1G31730, AT1G31983, AT1G32140, AT1G32580, AT1G32660, AT1G32720, AT1G32970, AT1G33010, AT1G33020, AT1G33130, AT1G33415, AT1G33900, AT1G33910, AT1G33970, AT1G34030, AT1G34110,
AT1G34530, AT1G34690, AT1G35170, AT1G35280, AT1G35330, AT1G35900, AT1G36070, AT1G36140, AT1G36190, AT1G36260, AT1G36390, AT1G36420, AT1G36495, AT1G36500, AT1G36580, AT1G36595, AT1G36756, AT1G36933, AT1G36950, AT1G36992, AT1G37036, AT1G37057, AT1G38140, AT1G38440, AT1G40076,
AT1G40084, AT1G40099, AT1G40100, AT1G40104, AT1G40105, AT1G40106, AT1G40107, AT1G40113, AT1G40115, AT1G40121, AT1G40123, AT1G40124, AT1G40127, AT1G40129, AT1G40131, AT1G40135, AT1G40136, AT1G40137, AT1G40139, AT1G40141, AT1G40143, AT1G40390, AT1G40470, AT1G41755, AT1G41770,
AT1G41855, AT1G41880, AT1G42045, AT1G42110, AT1G42210, AT1G42220, AT1G42230, AT1G42300, AT1G42320, AT1G42350, AT1G42420, AT1G42440, AT1G42500, AT1G42580, AT1G42602, AT1G42680, AT1G42705, AT1G43005, AT1G43140, AT1G43150, AT1G43195, AT1G43210, AT1G43240, AT1G43310, AT1G43415,
AT1G43502, AT1G43630, AT1G43666, AT1G43730, AT1G43810, AT1G43840, AT1G44080, AT1G44180, AT1G44820, AT1G45207, AT1G47300, AT1G47465, AT1G47578, AT1G47595, AT1G48090, AT1G48150, AT1G48160, AT1G48180, AT1G48210, AT1G48530, AT1G48900, AT1G49250, AT1G49870, AT1G50040, AT1G50450,
AT1G50580, AT1G50660, AT1G50680, AT1G50730, AT1G50920, AT1G51290, AT1G51870, AT1G52300, AT1G52380, AT1G52490, AT1G52610, AT1G52696, AT1G52800, AT1G52990, AT1G53380, AT1G53530, AT1G53600, AT1G54050, AT1G54290, AT1G54550, AT1G55040, AT1G55070, AT1G55100, AT1G55260, AT1G55790,
AT1G55820, AT1G55830, AT1G55928, AT1G56230, AT1G56233, AT1G56242, AT1G56270, AT1G56555, AT1G57660, AT1G57710, AT1G57830, AT1G58010, AT1G58090, AT1G58220, AT1G59453, AT1G59950, AT1G60075, AT1G60180, AT1G60370, AT1G60670, AT1G60750, AT1G61000, AT1G61660, AT1G61665, AT1G61730,
AT1G61740, AT1G61750, AT1G61795, AT1G61900, AT1G61990, AT1G62150, AT1G62500, AT1G62510, AT1G63080, AT1G63206, AT1G63210, AT1G63470, AT1G63980, AT1G64240, AT1G64380, AT1G64563, AT1G64880, AT1G65385, AT1G65483, AT1G65907, AT1G66080, AT1G66210, AT1G66500, AT1G66650, AT1G67120,
AT1G67130, AT1G67170, AT1G67250, AT1G67350, AT1G67455, AT1G67720, AT1G68185, AT1G68490, AT1G69485, AT1G70160, AT1G70180, AT1G70350, AT1G70420, AT1G70570, AT1G70600, AT1G70740, AT1G70790, AT1G71370, AT1G71430, AT1G71780, AT1G72350, AT1G72390, AT1G72416, AT1G72460, AT1G72540,
AT1G72890, AT1G73510, AT1G73620, AT1G73710, AT1G74050, AT1G74300, AT1G74350, AT1G74456, AT1G74470, AT1G74510, AT1G74820, AT1G75150, AT1G75230, AT1G75580, AT1G75860, AT1G75891, AT1G76250, AT1G76405, AT1G76440, AT1G76460, AT1G76700, AT1G76911, AT1G76940, AT1G77030, AT1G77350,
AT1G77610, AT1G77640, AT1G77680, AT1G77730, AT1G77800, AT1G77830, AT1G78310, AT1G78420, AT1G78740, AT1G78810, AT1G79020, AT1G79150, AT1G79950, AT1G80580, AT1G80810, AT1G80850, AT1G80870, AT1G80990, AT1G81020, AT2G01008, AT2G01010, AT2G01020, AT2G01023, AT2G01040, AT2G01370,
AT2G01550, AT2G01554, AT2G02148, AT2G02370, AT2G02570, AT2G02720, AT2G02880, AT2G03110, AT2G03330, AT2G03470, AT2G03500, AT2G03505, AT2G03610, AT2G03630, AT2G03940, AT2G04080, AT2G04378, AT2G04480, AT2G04690, AT2G04710, AT2G04750, AT2G04810, AT2G04840, AT2G04845, AT2G04930,
AT2G04990, AT2G05000, AT2G05115, AT2G05220, AT2G05390, AT2G05410, AT2G05647, AT2G05765, AT2G05800, AT2G05915, AT2G05960, AT2G05970, AT2G06080, AT2G06140, AT2G06230, AT2G06240, AT2G06260, AT2G06285, AT2G06420, AT2G06490, AT2G06555, AT2G06562, AT2G06760, AT2G06770, AT2G06775,
AT2G06906, AT2G06908, AT2G06960, AT2G07440, AT2G07521, AT2G07530, AT2G07640, AT2G07687, AT2G07770, AT2G07806, AT2G07981, AT2G08986, AT2G09795, AT2G09800, AT2G09838, AT2G09850, AT2G09860, AT2G09920, AT2G09990, AT2G10030, AT2G10040, AT2G10160, AT2G10226, AT2G10420, AT2G10430,
AT2G10490, AT2G10530, AT2G10570, AT2G10589, AT2G10602, AT2G10605, AT2G10611, AT2G10630, AT2G10670, AT2G10930, AT2G11110, AT2G11140, AT2G11240, AT2G11460, AT2G11660, AT2G11720, AT2G11740, AT2G11775, AT2G11820, AT2G11840, AT2G11851, AT2G11870, AT2G11890, AT2G11910, AT2G11950,
AT2G11983, AT2G12010, AT2G12040, AT2G12290, AT2G12410, AT2G12420, AT2G12505, AT2G12630, AT2G12640, AT2G12660, AT2G12870, AT2G12875, AT2G12960, AT2G12980, AT2G13110, AT2G13175, AT2G13469, AT2G13470, AT2G13547, AT2G13623, AT2G13690, AT2G13710, AT2G13750, AT2G13830, AT2G14110,
AT2G14190, AT2G14240, AT2G14255, AT2G14335, AT2G14410, AT2G14415, AT2G14430, AT2G14460, AT2G14535, AT2G14595, AT2G14600, AT2G14700, AT2G14730, AT2G15450, AT2G15555, AT2G15800, AT2G15840, AT2G15950, AT2G16220, AT2G16270, AT2G16586, AT2G16710, AT2G16860, AT2G16880, AT2G17064,
AT2G17360, AT2G17460, AT2G17477, AT2G17540, AT2G17960, AT2G18090, AT2G18190, AT2G18220, AT2G18240, AT2G18720, AT2G18721, AT2G18740, AT2G18780, AT2G19180, AT2G19200, AT2G19350, AT2G19530, AT2G19870, AT2G19910, AT2G20050, AT2G20280, AT2G20410, AT2G20940, AT2G21000, AT2G21120,
AT2G21220, AT2G21440, AT2G21920, AT2G21930, AT2G22270, AT2G22400, AT2G22510, AT2G22520, AT2G23070, AT2G23780, AT2G23790, AT2G23870, AT2G24310, AT2G24460, AT2G24480, AT2G24530, AT2G24560, AT2G24700, AT2G25130, AT2G25210, AT2G25560, AT2G25670, AT2G25970, AT2G26135, AT2G26450,
AT2G26455, AT2G26882, AT2G27260, AT2G27710, AT2G27980, AT2G28105, AT2G28130, AT2G28270, AT2G28280, AT2G28540, AT2G28605, AT2G28810, AT2G28870, AT2G28980, AT2G29000, AT2G29060, AT2G29065, AT2G29620, AT2G29930, AT2G30300, AT2G30380, AT2G30620, AT2G30680, AT2G30690, AT2G30780,
AT2G31240, AT2G31610, AT2G31690, AT2G32070, AT2G32550, AT2G32645, AT2G32710, AT2G32820, AT2G32850, AT2G33090, AT2G33190, AT2G33300, AT2G33370, AT2G33390, AT2G33410, AT2G33640, AT2G33650, AT2G34210, AT2G34370, AT2G34480, AT2G34910, AT2G34970, AT2G35170, AT2G35220, AT2G35750,
AT2G36160, AT2G36330, AT2G36410, AT2G36485, AT2G36690, AT2G36930, AT2G37190, AT2G37220, AT2G37435, AT2G37520, AT2G37730, AT2G38260, AT2G38920, AT2G39040, AT2G39110, AT2G39390, AT2G39600, AT2G39710, AT2G40116, AT2G40205, AT2G40360, AT2G40435, AT2G40720, AT2G40802, AT2G40980,
AT2G41120, AT2G41440, AT2G41445, AT2G41590, AT2G41650, AT2G41780, AT2G41840, AT2G41930, AT2G42140, AT2G42470, AT2G42520, AT2G43110, AT2G43300, AT2G43310, AT2G43880, AT2G44030, AT2G44065, AT2G44120, AT2G44430, AT2G44580, AT2G44710, AT2G44760, AT2G45540, AT2G45620, AT2G45710,
AT2G45780, AT2G46040, AT2G46192, AT2G46550, AT2G47210, AT2G47410, AT2G47570, AT2G47790, AT2G47850, AT2G48160, AT3G01015, AT3G01085, AT3G01160, AT3G01345, AT3G01410, AT3G01660, AT3G01890, AT3G02468, AT3G02530, AT3G02560, AT3G02760, AT3G02790, AT3G02832, AT3G02890, AT3G03030,
AT3G03060, AT3G03420, AT3G03460, AT3G03610, AT3G03920, AT3G03930, AT3G03960, AT3G04470, AT3G04650, AT3G04660, AT3G04715, AT3G04840, AT3G05060, AT3G05415, AT3G05430, AT3G05440, AT3G05460, AT3G05560, AT3G05600, AT3G06019, AT3G06240, AT3G06280, AT3G06670, AT3G06700, AT3G07030,
AT3G07300, AT3G07310, AT3G07500, AT3G07750, AT3G08620, AT3G08740, AT3G08943, AT3G08947, AT3G08960, AT3G09080, AT3G09180, AT3G09200, AT3G09380, AT3G09630, AT3G09670, AT3G09850, AT3G09930, AT3G10030, AT3G10530, AT3G10580, AT3G10585, AT3G10630, AT3G10770, AT3G10820, AT3G10880,
AT3G10950, AT3G10970, AT3G11250, AT3G11300, AT3G11405, AT3G11740, AT3G11800, AT3G11964, AT3G12640, AT3G12710, AT3G12775, AT3G12860, AT3G13224, AT3G13226, AT3G13277, AT3G13280, AT3G13340, AT3G13403, AT3G13525, AT3G13700, AT3G13800, AT3G13990, AT3G14075, AT3G14670, AT3G14800,
AT3G14890, AT3G15351, AT3G15590, AT3G15600, AT3G15935, AT3G15960, AT3G16040, AT3G16080, AT3G16590, AT3G16600, AT3G16740, AT3G16780, AT3G16880, AT3G17090, AT3G17100, AT3G17480, AT3G17490, AT3G17500, AT3G17550, AT3G17570, AT3G17620, AT3G17845, AT3G18560, AT3G18640, AT3G18840,
AT3G18900, AT3G19080, AT3G19240, AT3G19370, AT3G19440, AT3G19615, AT3G19880, AT3G19910, AT3G19950, AT3G20490, AT3G20640, AT3G20690, AT3G20700, AT3G20710, AT3G20760, AT3G20975, AT3G21100, AT3G21120, AT3G21130, AT3G21380, AT3G21805, AT3G21965, AT3G22142, AT3G22230, AT3G22270,
AT3G22350, AT3G22520, AT3G22660, AT3G22700, AT3G22800, AT3G22845, AT3G22920, AT3G22937, AT3G23310, AT3G23420, AT3G23860, AT3G23960, AT3G24190, AT3G24240, AT3G24490, AT3G24610, AT3G24830, AT3G24850, AT3G25090, AT3G25182, AT3G25570, AT3G25572, AT3G25600, AT3G25680, AT3G26000,
AT3G26110, AT3G26140, AT3G26390, AT3G26486, AT3G26730, AT3G26850, AT3G26934, AT3G27100, AT3G27110, AT3G27150, AT3G27331, AT3G28223, AT3G28230, AT3G28270, AT3G28280, AT3G28330, AT3G28500, AT3G28630, AT3G28780, AT3G28870, AT3G28900, AT3G28940, AT3G29040, AT3G29156, AT3G29260,
AT3G29510, AT3G29525, AT3G29572, AT3G29612, AT3G29618, AT3G29640, AT3G29725, AT3G29734, AT3G29740, AT3G29786, AT3G30120, AT3G30160, AT3G30213, AT3G30214, AT3G30280, AT3G30330, AT3G30335, AT3G30370, AT3G30396, AT3G30430, AT3G30456, AT3G30520, AT3G30570, AT3G30582, AT3G30700,
AT3G30703, AT3G30705, AT3G30708, AT3G30716, AT3G30718, AT3G30719, AT3G30778, AT3G30780, AT3G30835, AT3G30836, AT3G30841, AT3G30847, AT3G30867, AT3G31410, AT3G31630, AT3G31960, AT3G31970, AT3G32023, AT3G32029, AT3G32033, AT3G32140, AT3G32195, AT3G32210, AT3G32230, AT3G32240,
AT3G32300, AT3G32455, AT3G32990, AT3G33055, AT3G33058, AT3G33072, AT3G33148, AT3G33169, AT3G33572, AT3G41761, AT3G41762, AT3G41979, AT3G42181, AT3G42290, AT3G42316, AT3G42340, AT3G42353, AT3G42430, AT3G42450, AT3G42540, AT3G42545, AT3G42628, AT3G42650, AT3G42728, AT3G42766,
AT3G42806, AT3G42810, AT3G42820, AT3G43020, AT3G43090, AT3G43126, AT3G43128, AT3G43230, AT3G43240, AT3G43290, AT3G43358, AT3G43520, AT3G43574, AT3G43610, AT3G43670, AT3G43730, AT3G43740, AT3G43835, AT3G43910, AT3G44035, AT3G44093, AT3G44096, AT3G44212, AT3G44262, AT3G44325,
AT3G44370, AT3G44430, AT3G44450, AT3G44590, AT3G44620, AT3G44757, AT3G44780, AT3G44805, AT3G44810, AT3G44940, AT3G44980, AT3G45250, AT3G45260, AT3G45400, AT3G45450, AT3G45560, AT3G45710, AT3G45940, AT3G46050, AT3G46810, AT3G46950, AT3G47080, AT3G47190, AT3G47320, AT3G47510,
AT3G47610, AT3G47850, AT3G48140, AT3G48208, AT3G48515, AT3G48900, AT3G49030, AT3G49080, AT3G49440, AT3G49450, AT3G49560, AT3G49725, AT3G49790, AT3G49830, AT3G49910, AT3G50090, AT3G50230, AT3G50550, AT3G50620, AT3G50808, AT3G50810, AT3G50825, AT3G51057, AT3G51190, AT3G51265,
AT3G51640, AT3G51650, AT3G51690, AT3G51750, AT3G51950, AT3G52580, AT3G52660, AT3G52690, AT3G52950, AT3G52990, AT3G53294, AT3G53430, AT3G53470, AT3G53640, AT3G53680, AT3G53690, AT3G53860, AT3G53870, AT3G53890, AT3G54190, AT3G54470, AT3G54680, AT3G54940, AT3G55470, AT3G55490,
AT3G55540, AT3G55550, AT3G55590, AT3G55690, AT3G55750, AT3G55870, AT3G55930, AT3G56020, AT3G56220, AT3G56780, AT3G57000, AT3G57340, AT3G57570, AT3G57590, AT3G57680, AT3G57940, AT3G57990, AT3G58130, AT3G58260, AT3G58440, AT3G58560, AT3G58580, AT3G58690, AT3G58700, AT3G58770,
AT3G58960, AT3G59150, AT3G59230, AT3G59260, AT3G59730, AT3G60070, AT3G60245, AT3G60510, AT3G60760, AT3G60780, AT3G61290, AT3G61320, AT3G61340, AT3G61980, AT3G62140, AT3G62330, AT3G62790, AT3G62850, AT3G62900, AT4G00070, AT4G00124, AT4G00160, AT4G00232, AT4G00390, AT4G00413,
AT4G00810, AT4G00840, AT4G00893, AT4G00895, AT4G00910, AT4G00920, AT4G01023, AT4G01310, AT4G01355, AT4G01515, AT4G01640, AT4G01730, AT4G01790, AT4G01980, AT4G02040, AT4G02055, AT4G02340, AT4G02450, AT4G02465, AT4G02530, AT4G02733, AT4G02740, AT4G02880, AT4G03020, AT4G03030,
AT4G03160, AT4G03170, AT4G03298, AT4G03305, AT4G03310, AT4G03420, AT4G03566, AT4G03635, AT4G03650, AT4G03710, AT4G03750, AT4G03811, AT4G03870, AT4G03876, AT4G03912, AT4G04000, AT4G04110, AT4G04170, AT4G04260, AT4G04270, AT4G04313, AT4G04394, AT4G04420, AT4G04760, AT4G04940,
AT4G04980, AT4G05080, AT4G05136, AT4G05250, AT4G05260, AT4G05265, AT4G05370, AT4G05490, AT4G05500, AT4G05505, AT4G05553, AT4G05575, AT4G05584, AT4G05585, AT4G05636, AT4G06477, AT4G06480, AT4G06510, AT4G06511, AT4G06520, AT4G06537, AT4G06559, AT4G06570, AT4G06571, AT4G06612
